Cardiomyopathy dilated
Homo sapiens, miEAA, MNDR precursor

microRNAs (405):
hsa-mir-760, hsa-mir-433, hsa-mir-27a, hsa-mir-1236, hsa-mir-510, hsa-mir-633, hsa-mir-320e, hsa-mir-130b, hsa-mir-198, hsa-mir-544b, hsa-mir-708, hsa-mir-1286, hsa-mir-663b, hsa-mir-365b, hsa-mir-518f, hsa-mir-671, hsa-mir-1229, hsa-mir-378i, hsa-mir-365a, hsa-mir-10b, hsa-mir-520a, hsa-mir-363, hsa-mir-2861, hsa-mir-612, hsa-mir-938,
hsa-mir-600, hsa-mir-370, hsa-mir-571, hsa-mir-450b, hsa-mir-598, hsa-mir-592, hsa-mir-655, hsa-mir-335, hsa-let-7a-1, hsa-mir-452, hsa-mir-658, hsa-mir-154, hsa-mir-625, hsa-mir-135b, hsa-mir-185, hsa-mir-652, hsa-mir-208b, hsa-mir-489, hsa-mir-33b, hsa-mir-525, hsa-mir-486-1, hsa-mir-30b, hsa-mir-202, hsa-mir-196b, hsa-mir-3163,
hsa-mir-513c, hsa-mir-147b, hsa-mir-409, hsa-mir-638, hsa-mir-224, hsa-mir-134, hsa-mir-542, hsa-mir-1275, hsa-let-7f-1, hsa-mir-575, hsa-mir-30e, hsa-mir-532, hsa-mir-1296, hsa-mir-325, hsa-mir-328, hsa-mir-659, hsa-mir-517a, hsa-mir-1293, hsa-mir-372, hsa-mir-19a, hsa-mir-520h, hsa-mir-205, hsa-mir-593, hsa-mir-657, hsa-mir-557,
hsa-mir-141, hsa-mir-632, hsa-mir-1234, hsa-let-7i, hsa-mir-663a, hsa-mir-149, hsa-mir-766, hsa-mir-661, hsa-mir-31, hsa-mir-561, hsa-mir-629, hsa-mir-3940, hsa-mir-569, hsa-mir-133b, hsa-mir-146b, hsa-mir-302e, hsa-mir-3151, hsa-mir-342, hsa-mir-511, hsa-mir-338, hsa-mir-1297, hsa-mir-590, hsa-mir-504, hsa-mir-545, hsa-mir-630,
hsa-mir-520b, hsa-mir-603, hsa-mir-32, hsa-mir-582, hsa-let-7c, hsa-mir-216a, hsa-mir-758, hsa-mir-326, hsa-mir-611, hsa-mir-122, hsa-mir-34b, hsa-mir-505, hsa-mir-27b, hsa-mir-29c, hsa-mir-192, hsa-mir-520f, hsa-mir-622, hsa-mir-136, hsa-mir-1273c, hsa-mir-217, hsa-mir-1180, hsa-mir-567, hsa-mir-34a, hsa-mir-183, hsa-mir-147a,
hsa-mir-96, hsa-mir-1256, hsa-mir-570, hsa-mir-1228, hsa-mir-942, hsa-mir-490, hsa-mir-10a, hsa-mir-637, hsa-mir-191, hsa-mir-608, hsa-mir-617, hsa-mir-208a, hsa-mir-1915, hsa-mir-17, hsa-mir-151a, hsa-mir-107, hsa-mir-640, hsa-mir-1245a, hsa-mir-331, hsa-mir-642b, hsa-mir-935, hsa-mir-299, hsa-mir-485, hsa-mir-383, hsa-mir-221,
hsa-mir-1827, hsa-mir-298, hsa-mir-675, hsa-mir-767, hsa-mir-301a, hsa-mir-583, hsa-mir-3186, hsa-mir-488, hsa-mir-1-1, hsa-mir-564, hsa-mir-369, hsa-mir-190a, hsa-mir-92b, hsa-mir-508, hsa-mir-519b, hsa-mir-647, hsa-mir-148a, hsa-mir-635, hsa-mir-99b, hsa-mir-196a-2, hsa-mir-1469, hsa-mir-223, hsa-mir-21, hsa-mir-711, hsa-mir-455,
hsa-mir-491, hsa-mir-624, hsa-mir-1227, hsa-mir-421, hsa-mir-518c, hsa-mir-182, hsa-mir-1245b, hsa-mir-1202, hsa-mir-451b, hsa-mir-346, hsa-mir-449a, hsa-mir-33a, hsa-mir-15a, hsa-mir-382, hsa-mir-1290, hsa-mir-487b, hsa-mir-216b, hsa-mir-1249, hsa-mir-18b, hsa-mir-422a, hsa-mir-103a-1, hsa-mir-765, hsa-mir-92a-1, hsa-mir-100, hsa-mir-125a,
hsa-mir-621, hsa-mir-874, hsa-mir-591, hsa-mir-214, hsa-mir-296, hsa-mir-507, hsa-mir-574, hsa-let-7d, hsa-mir-527, hsa-mir-199a-1, hsa-mir-518e, hsa-mir-371a, hsa-mir-1322, hsa-mir-552, hsa-mir-520c, hsa-mir-23b, hsa-mir-362, hsa-mir-323a, hsa-mir-28, hsa-mir-98, hsa-mir-330, hsa-mir-1207, hsa-mir-181d, hsa-mir-499b, hsa-mir-410,
hsa-mir-1246, hsa-mir-744, hsa-mir-662, hsa-mir-1909, hsa-mir-2355, hsa-mir-539, hsa-mir-3196, hsa-mir-885, hsa-mir-140, hsa-mir-302b, hsa-mir-449c, hsa-mir-431, hsa-mir-668, hsa-mir-641, hsa-mir-551a, hsa-mir-454, hsa-mir-519d, hsa-mir-211, hsa-mir-497, hsa-mir-95, hsa-mir-1305, hsa-mir-502, hsa-mir-572, hsa-mir-520g, hsa-mir-501,
hsa-mir-718, hsa-mir-133a-1, hsa-mir-215, hsa-mir-132, hsa-mir-495, hsa-mir-614, hsa-mir-193a, hsa-mir-20b, hsa-mir-518b, hsa-mir-524, hsa-mir-367, hsa-mir-642a, hsa-mir-2110, hsa-mir-873, hsa-mir-944, hsa-mir-654, hsa-mir-411, hsa-mir-320a, hsa-mir-487a, hsa-mir-526b, hsa-mir-323b, hsa-mir-302a, hsa-mir-520e, hsa-mir-648, hsa-mir-145,
hsa-mir-1260a, hsa-mir-519c, hsa-mir-375, hsa-mir-190b, hsa-mir-150, hsa-mir-148b, hsa-mir-615, hsa-mir-1231, hsa-mir-345, hsa-mir-517c, hsa-mir-523, hsa-mir-448, hsa-mir-151b, hsa-mir-146a, hsa-mir-19b-1, hsa-mir-222, hsa-mir-628, hsa-mir-449b, hsa-mir-1258, hsa-mir-599, hsa-mir-660, hsa-mir-199b, hsa-mir-1287, hsa-mir-425, hsa-mir-374a,
hsa-mir-589, hsa-mir-544a, hsa-mir-137, hsa-mir-596, hsa-mir-577, hsa-mir-377, hsa-mir-1266, hsa-mir-493, hsa-mir-650, hsa-mir-429, hsa-mir-1271, hsa-mir-212, hsa-mir-1471, hsa-mir-22, hsa-mir-204, hsa-mir-25, hsa-mir-339, hsa-mir-155, hsa-mir-376b, hsa-mir-1247, hsa-mir-300, hsa-mir-484, hsa-mir-30d, hsa-mir-30a, hsa-mir-99a,
hsa-mir-20a, hsa-mir-337, hsa-mir-29a, hsa-mir-1181, hsa-mir-619, hsa-mir-933, hsa-mir-302c, hsa-mir-610, hsa-mir-193b, hsa-mir-378b, hsa-mir-378h, hsa-mir-432, hsa-mir-378e, hsa-mir-1224, hsa-mir-548b, hsa-mir-130a, hsa-mir-423, hsa-mir-378a, hsa-mir-376c, hsa-mir-522, hsa-mir-195, hsa-mir-922, hsa-mir-374b, hsa-mir-1301, hsa-mir-340,
hsa-mir-152, hsa-mir-378g, hsa-mir-127, hsa-mir-200c, hsa-mir-584, hsa-mir-384, hsa-mir-627, hsa-mir-519e, hsa-mir-1303, hsa-mir-500b, hsa-mir-616, hsa-mir-187, hsa-mir-379, hsa-mir-424, hsa-mir-302f, hsa-mir-605, hsa-mir-126, hsa-mir-1299, hsa-mir-373, hsa-mir-378f, hsa-mir-188, hsa-mir-498, hsa-mir-1183, hsa-mir-1323, hsa-mir-378c,
hsa-mir-26b, hsa-mir-186, hsa-mir-15b, hsa-mir-520d, hsa-mir-302d, hsa-mir-301b, hsa-mir-361, hsa-mir-143, hsa-mir-506, hsa-mir-769, hsa-mir-200b, hsa-mir-34c, hsa-mir-503, hsa-mir-181c, hsa-mir-4306, hsa-mir-23a, hsa-mir-381, hsa-mir-601, hsa-mir-492, hsa-mir-602, hsa-mir-144, hsa-mir-513b, hsa-mir-18a, hsa-mir-324, hsa-mir-499a,
hsa-mir-1179, hsa-mir-93, hsa-mir-4257, hsa-mir-184, hsa-mir-200a
